Organism: Homo sapiens
Source: Harmonizome dataset PFOCR Pathway Figure Associations 2024
Set type: pathway
Association: protein-pathway associations extracted from figures in published literature
Measurement: association by literature curation

Genes (9):
- TRAF2 (TNF receptor associated factor 2)
- RELA (RELA proto-oncogene, NF-kB subunit)
- TNF (tumor necrosis factor)
- BAD (BCL2 associated agonist of cell death)
- XIAP (X-linked inhibitor of apoptosis)
- FADD (Fas associated via death domain)
- APP (amyloid beta precursor protein)
- TRADD (TNFRSF1A associated via death domain)
- BID (BH3 interacting domain death agonist)

Gene set: PMC2277498__F3
Pharmokinetic Limitations of Antioxidant Treatment for COPD (Pathway Figure Optical Character Recognition, )
Study: PMC2277498
Link: https://pfocr.wikipathways.org/figures/PMC2277498__F3.html
